Organism: Homo sapiens
Source: Harmonizome dataset GO Biological Process Annotations 2023
Set type: biological process
Association: gene-biological process associations from curated gene annotations
Measurement: association by literature curation

Genes (35):
MTX1, MTX3, CHCHD6, OPA1, TOMM70, AGK, TIMM13, MAIP1, SAMM50, TIMM22, TIMM8A, UQCC3, TIMM10B, MICOS10, IMMT, TMEM11, TIMM8B, CIBAR1, DNAJC11, APOOL, APOO, HSPA9, MTX2, TIMM9, TIMM10,
GHITM, LETM1, CHCHD3, ROMO1, MICOS13, TRMT10B, TIMM29, NDUFA13, SLC25A46, TAFAZZIN

Gene list: inner mitochondrial membrane organization
A process that is carried out at the cellular level which results in the assembly, arrangement of constituent parts, or disassembly of the mitochondrial inner membrane. (Gene Ontology, GO_0007007)
Link: http://amigo.geneontology.org/amigo/term/GO_0007007
